Transcription factor: UME6 (DNA-binding transcriptional regulator UME6)
Species: Saccharomyces cerevisiae
Database: TFLink, small-scale evidence

Targets (49):
- RIM4 (Rim4p): array technology,array technology/partial DNA sequence identification by hybridization,chromatin immunoprecipitation assay,northern blot [GTRD,Yeastract]; PMID 25957495, 20385592, 19202282, 12370439, 27924024, 24170807
- DMC1 (recombinase DMC1): array technology,array technology/partial DNA sequence identification by hybridization,chromatin immunoprecipitation array,chromatin immunoprecipitation assay,reverse transcription pcr [GTRD,Yeastract]; PMID 25957495, 15343339, 20385592, 12370439, 27924024, 24170807 and 1 more
- SPO13 (Spo13p): array technology,array technology/partial DNA sequence identification by hybridization,chromatin immunoprecipitation assay,electrophoretic mobility shift assay,northern blot,nuclease assay [GTRD,Yeastract]; PMID 25957495, 20385592, 9343383, 12370439, 24298021, 27924024 and 3 more
- INO2 (Ino2p): enzymatic study,northern blot,tag visualisation by enzyme assay [Yeastract]; PMID 8614637, 12694624, 10931932, 24170807, 11251853
- CHO2 (phosphatidylethanolamine N-methyltransferase): northern blot [Yeastract]; PMID 8614637, 24170807
- CRC1 (carnitine:acyl carnitine antiporter): array technology/partial DNA sequence identification by hybridization,chromatin immunoprecipitation array,chromatin immunoprecipitation assay,northern blot [GTRD,Yeastract]; PMID 25957495, 15343339, 19202282, 27924024, 24170807
- SPO22 (Spo22p): array technology,array technology/partial DNA sequence identification by hybridization,chromatin immunoprecipitation assay,reverse transcription pcr [GTRD,Yeastract]; PMID 25957495, 12370439, 27924024, 24170807, 21123654, 23891561
- YAT1 (carnitine O-acetyltransferase YAT1): chromatin immunoprecipitation assay,northern blot [GTRD,Yeastract]; PMID 19202282, 27924024, 24170807
- OPI3 (bifunctional phosphatidyl-N-methylethanolamine N-methyltransferase/phosphatidyl-N-dimethylethanolamine N-methyltransferase): northern blot [Yeastract]; PMID 8614637, 24170807
- FKS3 (putative 1,3-beta-D-glucan synthase): chromatin immunoprecipitation assay,reverse transcription pcr [GTRD,Yeastract]; PMID 27924024, 24170807, 25957495
- MEI4 (Mei4p): array technology,array technology/partial DNA sequence identification by hybridization,chromatin immunoprecipitation array,chromatin immunoprecipitation assay,reverse transcription pcr [GTRD,Yeastract]; PMID 25957495, 15343339, 20385592, 12370439, 27924024, 24170807 and 2 more
- SPO12 (Spo12p): northern blot [Yeastract]; PMID 24170807, 11081629
- REC104 (Rec104p): array technology,array technology/partial DNA sequence identification by hybridization,northern blot [Yeastract]; PMID 25957495, 20385592, 11081629, 12370439, 24170807
- RAD7 (UV-damaged DNA-binding protein RAD7): electrophoretic mobility shift assay [Yeastract]; PMID 9343383, 24170807
- MCM5 (MCM DNA helicase complex subunit MCM5): reverse transcription pcr [Yeastract]; PMID 25477386, 24170807
- GMC2 (Gmc2p): array technology,array technology/partial DNA sequence identification by hybridization,chromatin immunoprecipitation assay,reverse transcription pcr [GTRD,Yeastract]; PMID 25957495, 20385592, 12370439, 27924024, 24170807, 21123654
- ATG32 (mitophagy protein ATG32): array technology/partial DNA sequence identification by hybridization,chromatin immunoprecipitation assay,reverse transcription pcr [Yeastract]; PMID 25957495, 20385592, 26649943, 24170807, 24838945
- URA2 (bifunctional carbamoylphosphate synthetase/aspartate transcarbamylase): reverse transcription pcr [Yeastract]; PMID 24170807, 21123654
- CAR1 (arginase): array technology,array technology/partial DNA sequence identification by hybridization,chromatin immunoprecipitation assay,enzymatic study,reverse transcription pcr,tag visualisation by enzyme assay [GTRD,Yeastract]; PMID 10809695, 20385592, 12370439, 1579492, 24298021, 27924024 and 2 more
- HFM1 (DNA helicase): chromatin immunoprecipitation array,chromatin immunoprecipitation assay,reverse transcription pcr [GTRD,Yeastract]; PMID 15343339, 27924024, 24170807, 25957495
- IME1 (transcription factor IME1): northern blot [Yeastract]; PMID 24170807, 11081629, 8618927
- SAE3 (Sae3p): array technology/partial DNA sequence identification by hybridization,chromatin immunoprecipitation array,chromatin immunoprecipitation assay,reverse transcription pcr [GTRD,Yeastract]; PMID 15343339, 20385592, 27924024, 24170807, 21123654
- ATG9 (autophagy protein ATG9): reverse transcription pcr [Yeastract]; PMID 24881874, 24170807
- RAD53 (serine/threonine/tyrosine protein kinase RAD53): array technology/partial DNA sequence identification by hybridization,electrophoretic mobility shift assay [Yeastract]; PMID 9343383, 24170807, 25957495
- ATG7 (Atg7p): array technology/partial DNA sequence identification by hybridization,reverse transcription pcr [Yeastract]; PMID 24881874, 24170807, 25957495
- SPO1 (putative carboxylic ester hydrolase): array technology,array technology/partial DNA sequence identification by hybridization,chromatin immunoprecipitation assay,northern blot,nuclease assay,reverse transcription pcr [GTRD,Yeastract]; PMID 25957495, 17179081, 20385592, 11081629, 12370439, 27924024 and 3 more
- ECM9 (Ecm9p): reverse transcription pcr [Yeastract]; PMID 24170807, 21123654
- CAT2 (carnitine O-acetyltransferase CAT2): array technology/partial DNA sequence identification by hybridization,chromatin immunoprecipitation array,chromatin immunoprecipitation assay,northern blot [GTRD,Yeastract]; PMID 15343339, 20385592, 19202282, 27924024, 24170807
- SFC1 (Sfc1p): chromatin immunoprecipitation array,chromatin immunoprecipitation assay,northern blot [GTRD,Yeastract]; PMID 15343339, 19202282, 27924024, 24170807
- INO1 (inositol-3-phosphate synthase INO1): array technology,array technology/partial DNA sequence identification by hybridization,chromatin immunoprecipitation array,chromatin immunoprecipitation assay,northern blot,reverse transcription pcr,tag visualisation by enzyme assay [GTRD,Yeastract]; PMID 15169885, 8614637, 25957495, 15343339, 20385592, 19202282 and 6 more
- RAD2 (ssDNA endodeoxyribonuclease RAD2): electrophoretic mobility shift assay [Yeastract]; PMID 9343383, 24170807
- ATG1 (serine/threonine protein kinase ATG1): array technology/partial DNA sequence identification by hybridization,reverse transcription pcr [Yeastract]; PMID 24881874, 26649943, 24170807, 25957495
- ACS1 (acetate--CoA ligase 1): array technology,array technology/partial DNA sequence identification by hybridization,chromatin immunoprecipitation array,chromatin immunoprecipitation assay,northern blot,tag visualisation by enzyme assay [GTRD,Yeastract]; PMID 9427394, 25957495, 15343339, 20385592, 19202282, 12370439 and 2 more
- DIT1 (Dit1p): array technology/partial DNA sequence identification by hybridization,northern blot [Yeastract]; PMID 25957495, 24170807, 8618927
- SIP4 (Sip4p): array technology,array technology/partial DNA sequence identification by hybridization,chromatin immunoprecipitation array,chromatin immunoprecipitation assay,northern blot [GTRD,Yeastract]; PMID 25957495, 15343339, 20385592, 19202282, 11081629, 12370439 and 2 more
- ATG8 (ubiquitin-like protein ATG8): array technology,array technology/partial DNA sequence identification by hybridization,chromatin immunoprecipitation array,chromatin immunoprecipitation assay,reverse transcription pcr,western blot [GTRD,Yeastract]; PMID 25957495, 15343339, 12370439, 22733735, 26649943, 27924024 and 2 more
- SPO11 (DNA topoisomerase (ATP-hydrolyzing)): array technology,array technology/partial DNA sequence identification by hybridization,northern blot [Yeastract]; PMID 20385592, 11081629, 12370439, 24170807, 8618927
- PHR1 (deoxyribodipyrimidine photo-lyase PHR1): tag visualisation by enzyme assay [Yeastract]; PMID 9343383, 24170807
- IME2 (protein kinase IME2): array technology,array technology/partial DNA sequence identification by hybridization,chromatin immunoprecipitation assay,northern blot,nuclease assay,tag visualisation by enzyme assay [GTRD,Yeastract]; PMID 25957495, 20385592, 11081629, 12370439, 27924024, 24170807 and 3 more
- CHO1 (CDP-diacylglycerol-serine O-phosphatidyltransferase): partial DNA sequence identification by hybridization,tag visualisation by enzyme assay [Yeastract]; PMID 24170807, 8614637, 10931932
- CSM4 (Csm4p): chromatin immunoprecipitation array,chromatin immunoprecipitation assay,reverse transcription pcr [GTRD,Yeastract]; PMID 15343339, 27924024, 24170807, 25957495
- MND1 (Mnd1p): array technology/partial DNA sequence identification by hybridization,reverse transcription pcr [Yeastract]; PMID 20385592, 21123654, 24170807, 25957495
- PCH2 (Pch2p): array technology,array technology/partial DNA sequence identification by hybridization,chromatin immunoprecipitation assay,reverse transcription pcr [GTRD,Yeastract]; PMID 25957495, 20385592, 12370439, 27924024, 24170807, 21123654 and 1 more
- SPS2 (Sps2p): array technology/partial DNA sequence identification by hybridization,northern blot [Yeastract]; PMID 25957495, 24170807, 8618927
- ATG14 (Atg14p): array technology/partial DNA sequence identification by hybridization,reverse transcription pcr [Yeastract]; PMID 24881874, 24170807, 25957495
- RPD3 (histone deacetylase RPD3): tag visualisation by enzyme assay [Yeastract]; PMID 15169885, 24170807
- CAR2 (ornithine-oxo-acid transaminase): array technology/partial DNA sequence identification by hybridization,chromatin immunoprecipitation array,chromatin immunoprecipitation assay,enzymatic study [GTRD,Yeastract]; PMID 15343339, 10809695, 20385592, 27924024, 24170807
- OSW2 (Osw2p): reverse transcription pcr [Yeastract]; PMID 24170807, 21123654
- HOP1 (Hop1p): array technology,array technology/partial DNA sequence identification by hybridization,chromatin immunoprecipitation assay,northern blot,tag visualisation by enzyme assay [GTRD,Yeastract]; PMID 12192041, 25957495, 20385592, 10562556, 11081629, 12370439 and 4 more
